regulation of biological process involved in symbiotic interaction
Arabidopsis thaliana, Gene Ontology annotations

Any process that modulates the frequency, rate or extent of symbiosis, an interaction between two organisms living together in more or less intimate association.

Identifier: GO:0043903
Synonyms: regulation of symbiotic process
Parent terms: is a regulation of biological process
Regulates: regulates biological process involved in symbiotic interaction
Aspect: biological process
Evidence codes: IMP mutant phenotype

Genes annotated directly (2):
- DHAR1 (dehydroascorbate reductase): acts upstream of or within, IMP PMID:19386380
- MDHAR (monodehydroascorbate reductase): acts upstream of or within, IMP PMID:19386380
